sulfur carrier activity
Saccharomyces cerevisiae S288C, Gene Ontology annotations

Covalently binding to sulfur and delivering it to an acceptor molecule.

Identifier: GO:0097163
Parent terms: is a molecular carrier activity
Aspect: molecular function
Evidence codes: IMP mutant phenotype

Genes annotated directly (1):
- URM1 (ubiquitin-related modifier URM1): enables, IMP PMID:19145231; IMP PMID:19151091
